Organism: Homo sapiens
Source: Gene Ontology annotations
Aspect: cellular component
Evidence codes: IBA biological aspect of ancestor; IDA direct assay; IEA electronic annotation; IMP mutant phenotype; ISS sequence or structural similarity; NAS non-traceable author statement; TAS traceable author statement

Genes annotated directly (45):
- ACTN1 (actinin alpha 1): is active in, IBA | located in, IDA PMID:7750553; IEA
- ACTN2 (actinin alpha 2): is active in, IBA | located in, IDA PMID:19932097; IDA (part of cardiac muscle cell) PMID:19943616; IDA PMID:25433700; IEA
- ATP2B4 (ATPase plasma membrane Ca2+ transporting 4): located in, IDA (part of cardiac muscle cell) PMID:19287093
- BMP10 (bone morphogenetic protein 10): located in, IDA PMID:17921333
- CACNA1D (calcium voltage-gated channel subunit alpha1 D): located in, ISS (part of cardiac muscle cell); IEA
- CASQ2 (calsequestrin 2): is active in, IBA | located in, ISS (part of regular ventricular cardiac myocyte); IEA
- CAV3 (caveolin 3): colocalizes with, ISS | located in, IEA
- CFL2 (cofilin 2): located in, IDA PMID:19752190
- CSRP3 (cysteine and glycine rich protein 3): is active in, IBA | located in, IDA PMID:12507422; IDA PMID:24860983; IEA
- DES (desmin): is active in, IBA | located in, IDA PMID:24200904; IDA PMID:26724190; IDA PMID:9415431; IEA
- DNAJB4 (DnaJ heat shock protein family (Hsp40) member B4): located in, IDA PMID:36264506; IEA
- DNAJB6 (DnaJ heat shock protein family (Hsp40) member B6): located in, IDA PMID:22366786; IEA
- DST (dystonin): located in, IDA PMID:19932097; IEA
- FKBP1A (FKBP prolyl isomerase 1A): located in, IDA (part of regular ventricular cardiac myocyte) PMID:20431056
- FKBP1B (FKBP prolyl isomerase 1B): located in, IDA (part of regular ventricular cardiac myocyte) PMID:20431056
- FLNA (filamin A): located in, ISS PMID:24951510
- GGPS1 (geranylgeranyl diphosphate synthase 1): located in, IMP PMID:32403198; IEA
- HRC (histidine rich calcium binding protein): located in, IDA (part of papillary muscle of heart) PMID:24125847
- KCNE1 (potassium voltage-gated channel subfamily E regulatory subunit 1): located in, ISS (part of cardiac muscle cell) PMID:11697903
- KCNN2 (potassium calcium-activated channel subfamily N member 2): located in, IEA; ISS (part of regular atrial cardiac myocyte) PMID:24951510
- LDB3 (LIM domain binding 3): is active in, IBA | located in, IDA PMID:10427098; IEA
- MYOT (myotilin): located in, IDA PMID:10958653; IEA | part of, IMP PMID:10958653
- MYOZ2 (myozenin 2): is active in, IBA | located in, NAS PMID:15582318; IEA; ISS (part of heart)
- MYPN (myopalladin): colocalizes with, IDA PMID:11309420; IEA | is active in, IBA | located in, IDA PMID:28017374; IEA
- NEB (nebulin): is active in, IBA | located in, IDA PMID:9501083; IEA
- NEBL (nebulette): is active in, IBA | located in, IDA (part of cardiac muscle cell) PMID:10470015; IDA PMID:20951326; IEA
- NOS1AP (nitric oxide synthase 1 adaptor protein): located in, IEA; ISS (part of heart; part of sarcoplasmic reticulum) PMID:19800018
- OBSCN (obscurin, cytoskeletal calmodulin and titin-interacting RhoGEF): is active in, IBA | located in, IEA; ISS PMID:11717165
- OBSL1 (obscurin like cytoskeletal adaptor 1): located in, TAS PMID:17289344
- PALLD (palladin, cytoskeletal associated protein): is active in, IBA | located in, IDA PMID:16125169; IEA
- PDE4B (phosphodiesterase 4B): located in, ISS (part of regular ventricular cardiac myocyte)
- PDLIM1 (PDZ and LIM domain 1): is active in, IBA | located in, IDA PMID:10861853; IEA
- PLEC (plectin): is active in, IEA
- PPP2R5A (protein phosphatase 2 regulatory subunit B'alpha): located in, IDA (part of cardiac muscle cell) PMID:19131648; IEA
- RYR2 (ryanodine receptor 2): is active in, IBA | located in, IDA (part of cardiac muscle cell) PMID:19131648; ISS (part of regular ventricular cardiac myocyte); IEA
- SCN5A (sodium voltage-gated channel alpha subunit 5): located in, IDA (part of cardiac muscle cell) PMID:19943616
- SLC8A1 (solute carrier family 8 member A1): located in, ISS; ISS (part of regular ventricular cardiac myocyte)
- SORBS2 (sorbin and SH3 domain containing 2): located in, NAS PMID:9211900
- SRI (sorcin): located in, IDA PMID:12754254; IEA
- SYNE2 (spectrin repeat containing nuclear envelope protein 2): located in, IDA PMID:15671068; IEA
- SYNPO2 (synaptopodin 2): is active in, IBA | located in, IDA PMID:20554076; ISS; IEA
- SYNPO2L (synaptopodin 2 like): is active in, IBA | located in, ISS PMID:29206857
- TCAP (titin-cap): is active in, IBA | located in, IDA PMID:17921333; IDA PMID:9817758; IEA
- TRIM63 (tripartite motif containing 63): located in, IMP PMID:22821932; IEA
- TTN (titin): located in, IDA PMID:11717165; IDA PMID:19850579; IDA PMID:9501083; IDA PMID:9817758; 1 more

Genes annotated directly: located in, IEA (47):
AKAP4, ANK1, BAG3, CAVIN4, CRYAB, CTNNB1, FBP2, FBXL22, FBXO22, FBXO32, FHL2, FHL3, FHOD3, FLNB, FLNC, FRG1, GLRX3, HOMER1, HSPB1, JPH1, JPH2, JUP, KCNA5, KCNN1, KCNN3,
KRT19, KRT8, MYH6, MYH7, MYL12B, MYL9, MYO18B, MYZAP, NOS1, PARVA, PARVB, PGM5, PPP3CA, PPP3CB, PRKD1, SLC2A1, SLMAP, SMN1, SPTAN1, TRIM54, UNC45B, XIRP2

Genes annotated directly: located in, ISS; IEA (10):
ANK2, ASB2, BIN1, DMD, IGFN1, KY, PAK1, RTN2, SCN1A, SCN3B

Genes annotated directly: is active in, IBA | located in, ISS; IEA (4):
- C10orf71 (chromosome 10 open reading frame 71)
- NEXN (nexilin F-actin binding protein)
- PPP1R12A (protein phosphatase 1 regulatory subunit 12A)
- PPP1R12B (protein phosphatase 1 regulatory subunit 12B)

Genes annotated directly: is active in, IBA (11):
CSRP1 PRICKLE4 RYR1 RYR3 ACTN4 PDLIM4 CSRP2 CASQ1 PDLIM2 SYNPO PDLIM7

Genes annotated directly: located in, ISS (5):
ANK3, SLC4A1, CAPN3, CACNA1C, SCN8A

Genes annotated directly: is active in, IBA | located in, IEA (9):
MYOZ1 ITGB1BP2 SYNC NRAP PDLIM5 MYOZ3 ACTN3 STUB1 PDLIM3

GO term: Z disc
Platelike region of a muscle sarcomere to which the plus ends of actin filaments are attached.
Identifier: GO:0030018
Synonyms: Z band; Z disk; Z line
Parent terms: is a cellular anatomical structure; part of I band
Child terms with annotated genes: titin-telethonin complex (2)
